Organism: Homo sapiens
Source: miEAA, NPInter mature

microRNAs (2):
hsa-miR-214-5p, hsa-miR-486-3p

microRNA set: WAPAL
